muscle glycogen storage disease
Danio rerio, Alliance of Genome Resources disease annotations

A glycogen storage disease charaterized by childhood-onset condition with exercise intolerance, arrhythmia, cardiomyopathy, and sudden death that has material basis in homozygous mutation in the GYS1 gene which encodes muscle glycogen synthase, on chromosome 19q13.

Identifier: DOID:0061272
Synonyms: Glycogen Storage Disease 0, Muscle; GLYCOGEN STORAGE DISEASE DUE TO MUSCLE AND HEART GLYCOGEN SYNTHASE DEFICIENCY; GSD 0b; GSD0B; GYS1-RELATED CONDITION; Muscle Glycogen Synthase Deficiency
Parent terms: is a autosomal recessive disease; is a glycogen storage disease
Evidence codes: IEA electronic annotation

Associated genes (1):
- gys1 (glycogen synthase 1 (muscle)): implicated via orthology, IEA based on GYS1 (Hsa)
